molybdate ion transmembrane transporter activity
Canis lupus familiaris, Gene Ontology annotations

Enables the transfer of molybdate (MoO4 2-) ions from one side of a membrane to the other. Molybdate is the bivalent anion derived from molybdic acid.

Identifier: GO:0015098
Synonyms: molybdate transporter activity
Parent terms: is a transmembrane transporter activity
Aspect: molecular function
Evidence codes: IEA electronic annotation

Genes annotated directly (1):
- SLC61A1 (solute carrier family 61 member 1): enables, IEA
